Gene set: Entorhinal area, medial part, dorsal zone, layer 3
Species: Mus musculus
Database: Enrichr library Allen Brain Atlas
Set type: genes expressed above or below the brain average in a brain structure
Resource: http://www.brain-map.org/

Up-regulated or higher (301):
Fem1a, Satb1, Pcdhb5, Pcf11, Exosc6, Thap2, Sec16a, Polk, Ubiad1, Hook2, Wdr18, Slc17a5, Cdh10, Tex264, Acot1, A1cf, Mdfic, Polq, Sprr1a, Ptprk, Lix1, Il1rapl2, Timm8b, Dcc, Fgf2,
Agbl4, Hgf, Ccdc148, Tmem245, Cd300lf, Fgr, Arfgap3, Rcsd1, Gmip, Washc3, Bmal2, Mdc1, Rbfa, Aldh1l2, Uimc1, Slc17a4, Ferd3l, Spry1, Snx5, Eps8l3, Ntsr1, Rbm6, Sfxn3, Rgs18, Adgrg2,
Gabra5, Nrp1, Zfp593, Prpf38a, Zdhhc5, Dnajb13, Cxcr4, PIH1D3, Fam120b, Ccdc39, Cep55, Gpr61, Timm22, Slc10a7, Polr2c, Arsb, Bnip3l, Pgm2, Csf3r, Tut1, Adgra3, Myocd, Ccdc146, Tmc6, Pitx2,
Tmem247, Hic1, Kif15, Cdrt4, Mucl3, Txndc15, Cyp8b1, Usp10, C1ORF116, Cpt1c, Rph3al, Pcdhb12, Anxa7, Zbtb33, Ncoa2, Metrnl, Mpdu1, Gdf5, Sptlc1, Stag1, Adam7, Tnpo3, Adck1, Srp14, Ppp1r3b,
Nr4a2, Kat14, Vmo1, Dbt, Hoxc11, Ess2, Klf5, Wwox, Uncx, Cfap52, Megf8, Polr1h, Pth2r, Grm2, Cnga2, Mob1a, Podnl1, Bmp4, Rxfp1, Astl, Llgl2, Nudt21, Srms, Ppp4r3b, Cby3,
Barx2, Foxd3, Hsd3b1, Slamf1, Tgfbrap1, Lhfpl1, Tmeff1, Mcm7, Trpv6, Elf2, L3mbtl3, Mindy4, Exosc2, Kif23, Exph5, Scnn1a, Sinhcaf, Chmp1a, Akirin1, Tek, Zfp64, Gpd2, Dus1l, Bmp3, Ppp2ca,
Ero1b, Sema3c, ZNF648, Lim2, Aacs, Atg10, Cdc25b, Mkln1, Gosr1, Cd2bp2, Lrwd1, Cldn9, Cbr1, Irx6, Afdn, Fbrs, Ptrh2, Gpkow, Plxdc2, Abca8b, Ankrd44, Cmbl, Mtbp, Eny2, Fn1,
Lama3, Bnip1, Pou2af3, Nt5m, Tmem38a, Tpd52, Htr1a, Ppp6c, Mrps31, Cd44, Rgs3, Tmem44, Rxrb, Parp14, Vta1, Arg2, Rhbdf1, Zc3h14, Mybpc3, Siglecg, C6ORF141, Dsg2, Ptn, Adcy8, Maco1,
Dnajb12, Hs6st3, Cpsf4, Thoc3, Dppa2, Plin2, Cenpt, Chek1, Trps1, Fdx1, Arid4b, Hsd17b6, Plch1, Dsc3, Abca6, Tmlhe, Asgr1, Ptx3, Tceal5, Ptcra, FLJ22184, Ypel1, Fyb2, Ntf3, Rusc2,
Samd7, Angpt1, Chrd, Trim56, Hc, Pxmp2, Slc52a2, Cdh2, Fdft1, Ube2q1, Dr1, Sec61b, Mybpc1, Atp10a, Yme1l1, Ckap2, Gtf3c1, Nol10, G6pc3, Slc38a7, Myct1, Cdc14a, Spink5, Otol1, Necab1,
Alg6, Angptl7, Kpna3, Xcl1, Fbf1, Dct, Pim2, Cntnap3, Prlhr, Ush1c, Cldn1, Macrod2, Birc2, Eeig1, Cdh20, Lima1, Rundc3b, Larp1, Ppp1r15b, Tmem100, Jag2, Trpc5, C16ORF92, Casp4, Wdsub1,
Tafa2, Fam149b, Serpina11, Taf9, Esrp1, Yju2, Fam53c, Arl11, Tgfb3, Tnfaip8l3, C4ORF33, Epha3, Ctsg, Crnkl1, Hsh2d, Edar, Rspo2, Dusp4, Glis1, Lhx2, Cbln4, Topors, Nudt14, Mrpl37, Os9,
Grb7

Down-regulated or lower (300):
Abhd4, Actr5, Acyp2, Adamts5, Adamts1, Adcyap1, Alms1, Amy2b, Angpt4, Angptl6, Ankfn1, Arhgap36, Arhgef1, Arhgef15, Arrdc5, Asb1, Atp8b3, B3galt5, B4galnt2, Birc3, Bmx, Bpnt2, C11ORF65, C14ORF119, C14ORF166, C16ORF52,
C16ORF58, C17ORF99, C1ORF192, C1ORF234, C20ORF196, C3ORF20, C6ORF163, Cacna1c, Ccl11, Cd82, Cdc37l1, Cdr2, Chat, Chrna3, Cib3, Clcf1, Cldn12, Clec14a, Col11a1, Colec11, Cpsf1, Crebzf, Gip, Ctnnal1, Cuzd1,
Dclre1b, Dcp1b, Dcst1, Ddc, Ddx19b, Dhrs13, Diaph3, Dlec1, Dnai7, Dnajc5b, Dnm3, Dnmt3b, Drd2, Dtd1, Dydc2, Dync1h1, Dynlt2b, Efhc2, Enkur, Enpp4, Erg, Erich1, Ermp1, Exoc6, FAM127A,
Fam169a, Fam3b, Fastkd3, Fcamr, Fcgr2b, Fggy, Fhip2a, Fkbp9, Foxj1, Frs3, Ftmt, Gabrg1, Gabrq, Gem, Gk2, Glb1l, Glp1r, Glra1, Glyat, Gml, Gmnn, Gnb3, Golgb1, Gp2, Gpat3,
Gpha2, Gpx2, Greb1, Grm6, Gstcd, H1f8, H3c8, Hacl1, Hapln2, Hcn3, Hnrnpr, Idh2, Ier3ip1, Ift54, Immt, Iqcj, Iscu, Isl1, Itgal, Itgav, Itgb1, Itpkb, Jak3, Kcne3, Kcnk16,
Kctd10, Klf1, Klf15, Klf7, Klhl29, Klk6, Kpna7, Kyat1, Ldlr, Lims2, Lin7c, Lingo4, Lipa, Lmf1, LOC100132146, Lonp2, Lpin1, Lrp2bp, Lrrc20, Lrrc3c, Lrrtm2, Lsamp, Mapk15, Marchf3, Marchf8,
Mmel1, Mmp15, Mmp7, Mrap2, Mrps15, Mst1, Mtmr2, Musk, Mxd3, Mxra8, Mycbpap, Myo1d, Nenf, Nfatc1, Nfyc, Nodal, Nol7, Nop10, Nova1, Nrip2, Nup93, Oasl2, Or13g1, Or2ag1, Osbpl5,
Ostc, Padi2, Papln, Pappa2, Parn, Parvb, Pbx3, Pcdh11x, Pcolce2, Pcsk6, Pde7a, Pdhb, Per3, Pfdn5, Pgk1, Pgrmc2, Phactr4, Phb1, Pink1, Pkn2, Pknox1, Pla2g1b, Plcb4, Plce1, Pld5,
Plekhg6, Plekhh2, Plin3, Plod1, Plp2, Pnma3, Pola1, Ppp1r27, Ppp1r3f, Ppp4r1, Pramel13, Prc1, Prpsap2, Psmg2, Pstpip2, Ptbp2, Ptx4, Pym1, Rab13, Rab31, Rarres2, Rasa4, Rassf8, Rbbp6, Rbm5,
Rcan2, Ric8b, Rnf103, Rnf152, Rnf216, Rpl14, Rrm2b, Rspo1, Sall4, Sat1, Scg2, Scrt2, Shox2, Sigirr, SIGLEC8, Skp1, Slc17a6, Slc1a7, Slc30a10, Slc35a3, Slc35f2, Slc4a9, Slc5a9, Slc8a3, Snrnp48,
Spag7, Spesp1, Srpk3, Stoml2, Sufu, Tafa4, Tchp, Teddm1a, Tfap4, Tjp3, Tmbim1, Tmc7, Tmco1, Tmem196, Tmem47, Tmem59, Tmod1, Tmx3, Tpcn2, Tprg1l, Trmu, Trnt1, Tspan7, Tsr2, Ttll12,
Ttyh2, Txndc8, Ube2t, Ufc1, Upk1b, Uqcrc2, Usp39, Uts2, Vat1, Vwf, Wdfy4, Wnt4, Zan, Zbtb49, Zbtb5, Zdhhc22, Zfhx3, Zfp276, ZNF205, ZNF23, Znrf4, Zpbp, Zscan10, Zswim5
